Organism: Xenopus laevis
Source: Gene Ontology annotations
Aspect: molecular function
Evidence codes: IEA electronic annotation

Genes annotated directly: enables, IEA (13):
coq2.L, cox10.L, cox10.S, dhdds.L, dhdds.S, fdft1.L, fdft1.S, fdps.L, fdps.S, nus1.L, nus1.S, ubiad1.L, ubiad1.S

Further genes annotated to more specific terms (58):
agps.L, dhps.L, dhps.S, dph1.L, dph2.L, dtwd1.L, dtwd2.L, fnta.S, fntb.L, fntb.S, ggps1.L, ggps1.S, gsta1.L, gsta1.S, gsta4.S, gstk1.L, gstk1.S, gstm1.S, gsto1.S, gsto2.L, gstp1.L, gstt1.L, gstt1l.2.L, gstz1.L, hmbs.2.S,
hmbs.L, hpgds.L, hpgds.S, lancl1.L, ltc4s.2.L, mat1a.L, mat1a.S, mat2a.L, mat2a.S, mgst1.L, mmab.L, nans.L, nans.S, ndufaf6.L, pdss1.L, pdss1.S, pdss2.L, pdss2.S, pggt1b.L, pggt1b.S, ptar1.L, ptar1.S, ptges.L, ptges.S, rabggta.L,
rabggta.S, rabggtb.L, rabggtb.S, sms.L, srm.L, trit1.L, tsr3.L, tyw2.L

GO term: transferase activity, transferring alkyl or aryl (other than methyl) groups
Catalysis of the transfer of an alkyl or aryl (but not methyl) group from one compound (donor) to another (acceptor).
Identifier: GO:0016765
Synonyms: transferase activity, transferring alkyl or aryl groups, other than methyl groups
Parent terms: is a transferase activity
Child terms with annotated genes: glutathione transferase activity (19); hydroxymethylbilane synthase activity (2); methionine adenosyltransferase activity (4); prenyltransferase activity (31); spermidine synthase activity (1); alkylglycerone-phosphate synthase activity (1); corrinoid adenosyltransferase activity (1); tRNA-uridine aminocarboxypropyltransferase activity (2); spermine synthase activity (1); deoxyhypusine synthase activity (2); N-acylneuraminate-9-phosphate synthase activity (2); tRNA dimethylallyltransferase activity (1); 2-(3-amino-3-carboxypropyl)histidine synthase activity (2); tRNA 4-demethylwyosine alpha-amino-alpha-carboxypropyltransferase activity (1); rRNA small subunit aminocarboxypropyltransferase activity (1)
